Nilotinib Inhibition of BCR-ABL
Homo sapiens, PathWhiz, Enrichment Map gene sets

Identifier: PW032595

Genes (18):
BAD, BCL2L1, CBL, CDKN1B, CRK, CRKL, GAB2, GRB2, JAK2, MDM2, MTOR, MYC, PIK3R1, RPS6KB1, SKP2, SOS1, STAT5A, TP53
